ZNF524 (zinc finger protein 524)
Homo sapiens, ChEA3 tissue library, prostate

Content: genes co-expressed with the factor in samples of this tissue

Co-expressed genes (300):
RPL18A, COPE, MPG, TSPO, ZNF581, CDK2AP2, MVB12A, KRT10, PHPT1, BBLN, SNAPC2, SSNA1, MIF, SCAND1, YIF1B, SDHAF1, ECI1, NUBP2, FLYWCH2, CIAO2B, PEMT, MRPL38, FAM174C, NINJ1, OXLD1,
FBXW9, POLR2E, LAMTOR1, DNAL4, METTL26, LMAN2, SCO2, MAP2K2, CDPF1, NDUFB11, DGCR6L, ANAPC11, ARF5, YIF1A, RFXANK, RPS19BP1, MRPL12, SURF1, HRAS, SLC25A5, HINT2, BCAP31, NDUFB7, PPP4C, TSR3,
PSMB5, PEX16, HSD17B8, SLC39A3, MYDGF, DDX49, NDUFA8, UQCR11, RPS28, GSS, RABGGTA, SF3B5, UBL7, PTGES2, TIMM17B, SIRT6, TSSC4, COMT, NR2F6, COX4I1, CHCHD2, AP2S1, PSENEN, MRPL28, MRPL41,
MRPL54, ELMO3, PRDX5, NHP2, TRAPPC6A, RPL18, FPGS, MICOS13, UBXN1, FAU, VPS25, BAD, CUEDC2, MRPS26, BABAM1, SNRPB, RPP25L, SLC25A11, AIP, UBL4A, CMC4, APRT, MLF2, LAGE3, TXN2,
DNPH1, SDF2L1, HACL2, FASTK, MCRS1, COPZ1, IMP3, CLPP, DOLPP1, FBXW5, ENDOG, TMEM203, TMEM187, BLVRB, ATP5F1D, FKBP8, SEC61B, HIGD2A, COASY, ERGIC3, ZNF837, UBAC1, TOR2A, MRPS34, NUDT16L1,
MRPL23, MLST8, HMBS, TPRA1, NR1H2, MRPL10, MRPS12, GET3, EIF4EBP1, COX8A, CUTA, COX6A1, ZNHIT2, UCK1, TALDO1, RPS14, GID8, NT5C3B, NAA20, EMC9, RPS5, PTPA, RPS2P5, PAXX, SPINT2,
HSD17B10, SSR4, ISOC2, CRB3, TMEM147, PRDX2, R3HDM4, POP7, SELENOH, TAF6L, TMEM250, RPL8, PPP1CA, BACC1, SLC25A1, SNU13, DDX28, NDUFA13, MRPL34, ADRM1, MIF4GD, TSSK6, MTHFS, SLC25A6, RPS15,
SMARCB1, AHCY, MTFP1, TRIR, PSMD13, NDUFAF8, TMEM161A, ETV2, EIF3F, HDDC3, CCDC22, MID1IP1, HSPBP1, ZNF784, EMC6, CYSRT1, RPS3, GPS1, SELENOO, REEP4, ECH1, ESRRA, RNF113A, RNH1, ERAL1,
UQCC4, POLR2I, TMEM141, SLC33A2, B3GAT3, ATP6V1F, SWI5, BRME1, TRABD, SERF2, TBCB, TUFM, R3HCC1, PAGR1, STK11, TMED1, COPS7A, LSM4, ZDHHC12, ABHD8, UNC45A, NAA10, FBXL15, MKS1, JOSD2,
PGLS, YDJC, NAXE, MZT2B, C19orf73, AP1M2, DCTD, NDUFS3, ARL2, COA3, PIH1D1, ZNF511, RPL29, POLD2, PSMD8, RPUSD1, KLHDC3, RACK1, COX5A, COMMD7, PSMB6, ECSIT, SLC66A2, TMEM208, ARPIN-AP3S2,
CIB1, HMCES, CCDC167, DHRS4L2, THAP8, PYCR1, SMIM29, DDA1, SGTA, PSMA7, MRPL40, SDR39U1, JMJD7, TSEN34, SAC3D1, PSMC4, NUDT14, RAB5C, AKIP1, C19orf53, KRT10-AS1, NSDHL, NDUFC2, CYC1, THEM6,
MCAT, ACADS, ANTKMT, SLC25A10, CDK5, TPI1, RHBDD3, NME3, COQ9, RNF126, SNRNP25, ATG4D, PEX11G, NT5C, FARSA, NAPRT, VMO1, BORCS6, ADCK2, TST, CDC34, TMUB1, NAT14, CCDC106, AC018755.16
